microRNA set: Gata4
Species: Mus musculus
Database: miEAA, miRTarBase mature

microRNAs (1):
- mmu-miR-1a-3p
